Motor Skills Disorders
Homo sapiens, Harmonizome dataset CTD Gene-Disease Associations

Link: http://ctdbase.org/detail.go?type=disease&acc=MESH:D019957
Set type: disease
Association: gene-disease associations by manual literature curation
Measurement: association by literature curation

Genes (551):
SHANK1, AKAP5, FGFR2, PTEN, OGG1, CAT, FOS, DRD2, GSTP1, TH, BDNF, CASP3, CTNNB1, TNF, HSPA5, CYP3A4, PRL, NFKB1, SOD1, FAS, MAPK1, GRIN1, JUN, IL6, SLC6A3,
NR3C1, SLC1A2, BAX, MAPK3, GRIN2B, CYCS, EGR1, BCL2, ABCB1, GABRA1, TP53, IFNG, KCNH2, UCHL1, MAOA, ATP5F1B, SGK1, ATM, GSTM1, ITGB5, ITPR1, GABRG2, SOD2, GRIN2A, GFAP,
HOMER1, PRNP, DDIT3, AKT1, ABCA5, NCAN, CYP1A2, MAP2K1, CASP9, RGS2, PRKCE, CYP11A1, TOP2A, MAPK8, OLFM1, CCNB2, SLC18A2, ALDH1A1, DUSP1, PPP1R1B, PTK2B, EZR, EME2, CCND1, CDKN2C,
CDK5, ATPAF1, PARP1, MAPT, IL10, SCARB1, GOT2, IL1B, RYR3, CYP2D6, KLF4, HMOX1, CYP2E1, RGS5, PRKCD, NRP1, THRA, GRIA2, NR4A2, FOSB, SCN3B, CYP1A1, EGR2, GSK3B, PRDX2,
NFKBIA, GRIA3, GABRB3, ACHE, ARHGDIA, TNRC6A, CASP7, FHL1, RELA, PKM, GLS, VEGFA, RAD18, TKT, CALCOCO2, PLP1, TAC1, RGMA, DRD1, ESR1, SLC25A37, SNCA, ACO1, PLCE1, GFRA2,
NFE2L2, CDC42, RAPGEF4, PDK1, ID2, GPT, HSD17B4, CDK2, FN1, TNFAIP6, PHB1, RNF115, ATP1A1, CYP7A1, INHA, S100A4, CP, CYP2C9, CCL2, NEFH, NTRK2, PDE4B, INS, PRDX5, CXCL8,
QARS, NAMPT, HOMER3, HOXB9, GABBR2, MT2A, PSMB2, HSPD1, GRM1, CALD1, HIF1AN, GSR, MBP, IDH3A, PRKCA, SLC38A10, NOTCH4, CLASP2, SNAP25, BIRC5, SLC16A3, PTGS2, FDFT1, SYT4, HSPA8,
UBE2I, HTR3A, CHFR, GNAI2, TSPAN2, BICRAL, SLC39A8, CYP2C19, PURB, RNF213, MVP, XDH, DCAF8, MYC, MAP1A, SKI, BNIP3, COL1A1, HRAS, GLUL, ARF3, ATP7A, GUCY1A1, ITGB1, ANXA2,
SIVA1, SGCB, MANEA, EGR3, DUSP6, ZFP41, MAP2K2, SLC7A11, CDK4, GRIK5, SLC32A1, HIF1A, PPP3CA, CCNA1, ITGAM, ATP5PF, PBX2, SSBP1, MLLT3, SLC17A6, EML2, COL18A1, CTSK, CDKN1A, CHEK2,
CYP17A1, IL2, BID, RBM12, PPFIBP1, FGF12, NPTX2, SLC1A3, MAPK9, EREG, ME3, KCNB1, ANXA4, NUPR1, NFATC4, PLPP2, IGF1, MAP3K1, PLCB1, TTR, CXCR4, EPHX1, CDC14B, E2F1, NQO1,
PPARG, IGFBP4, ALDOC, GSTM3, NCOA7, PSD3, MAPK14, TSHZ1, SLC10A4, LINGO2, ASPHD1, GPNMB, MACIR, ABCG1, GDNF, NUP153, TRAF5, INA, AR, CALM1, TAF1D, COX6B1, THEMIS2, CHGA, HTR2C,
SOS1, CREB1, DPP4, TYRP1, UBE2D2, GAP43, FUBP1, MID1IP1, AIFM1, NFYB, ACO2, TPI1, SYN1, RHOQ, EFNB1, TSPO, UNG, SPARCL1, HPCAL1, CREG1, CYP19A1, MYT1L, MPP3, SH3GL1, NOC2L,
UROS, VTI1A, NEFL, CBX5, LRP8, ATAD2, CXCL2, CKB, PSMC6, HNRNPU, GAD1, BTG1, TNFRSF25, ILKAP, MTOR, ALDOA, LDLR, GSK3A, SYNE1, UQCRC1, ATP2B4, GLIPR1, FTL, GSTM2, CALM2,
TFAP2B, SIX3, CAMSAP1, POFUT2, GADD45A, STOM, PIK3R3, PGM1, NID1, FSHB, PCDH7, SRGN, TRIM2, PGK1, INSR, SLC2A1, BCL2L1, MRRF, HAND1, DNM3, VDAC2, PTRHD1, CASP4, TAGLN, JUNB,
BLM, CNOT6L, ARHGEF4, CTSL, GDF15, PLS3, PTPN9, G6PD, BMP4, ABCC3, VCAM1, CAMK4, RAB31, SSTR2, SELENOW, HSD17B10, IFIT2, THRB, GINS2, ADORA1, COIL, EMC9, SNRNP200, PRMT6, DRD4,
GAD2, TUBA4A, S100A9, TFRC, CRHR1, TRAF2, SREBF1, LRRN1, PPP1R13L, LAMP2, CASP2, LUM, CEBPD, GUCY1B1, PRIM1, IGF2R, SECISBP2, APOLD1, ATP2A2, WARS1, LDHA, PEBP1, ERCC2, RPS6KA3, DFFA,
PRKCB, STMN1, MCHR1, MALAT1, ITGB1BP1, PVR, CAMK2B, LPAR1, PCMT1, EFNA4, EFNB2, KCTD1, GNAI1, IL1A, CDC20, TNFSF10, PTK2, STAT6, NFIX, MYOM1, TSHZ2, TBC1D8B, VEZF1, BPNT1, POR,
PPP1R13B, PPP2CA, CD47, CXCL10, CASP8, CXCL14, TNNI3, NUCLEOLIN, RAB21, MTPN, SYT11, KIDINS220, SPG7, PRRC2A, RAB3C, KEAP1, APOD, NR5A2, CRH, DDAH1, EIF5A, DNMT1, RRM2, ABI2, TWF1,
MAPRE3, SEPTIN7, YKT6, LIN7B, CRTAP, ATF5, MAP3K8, LRPPRC, ANXA1, TRIB1, YWHAE, SLC6A1, LILRB4, HOXA2, HDAC9, GRIK3, GALK2, EPHB3, NPY, BRCA1, PHF14, EYA4, NETO2, NUMB, SLC6A2,
ALDH7A1, AP2B1, SLC31A1, RPE65, ADCY3, CPLX2, ZNF692, CNR1, POU3F1, EPHA7, SLC25A23, PRPF19, NUP54, UXS1, LAP3, MTA1, ASPM, CRYAB, MMP2, ZNF606, TSPYL5, IKBKB, SFPQ, KPNA2, F3,
TRIM25, UGT1A1, APLP1, ENO1, SNU13, TLE3, MECOM, PCF11, ERMP1, EIF5, ERBB2, MAP6, PEX2, RUVBL2, NDUFS2, PRKDC, PPM1G, MAX, VWF, SMYD3, SP1, HMGCS1, RRM1, CFL1, EFNA1,
PSEN1, PGR, GABRB2, GAL, PFDN5, ABCC6, EFNA3, PPP2R5C, PPP5C, RHBDF1, NAA15, CDK1, POMC, NOL12, TACR1, GRIA1, MAP2, ATP8A1, HCRT, NGFR, ARC, CENPF, SLC1A1, KCNAB1, DLST,
NTF3
